Organism: Candida albicans SC5314
Source: Gene Ontology annotations
Aspect: molecular function
Evidence codes: IBA biological aspect of ancestor

Genes annotated directly: enables, IBA (4):
- CAALFM_C600490WA (carboxylic ester hydrolase)
- CAALFM_C208690CA (uncharacterized protein)
- CAALFM_C704090CA (uncharacterized protein)
- C3_03130C_A

Further genes annotated to more specific terms (2):
SLC1, LPT1

GO term: lysophosphatidic acid acyltransferase activity
Catalysis of the transfer of acyl groups from an acyl-CoA to lysophosphatidic acid to form phosphatidic acid.
Identifier: GO:0042171
Synonyms: LPAAT activity
Parent terms: is a lysophospholipid acyltransferase activity
Child terms with annotated genes: 1-acylglycerol-3-phosphate O-acyltransferase activity (2)
